Gene list: Vaccinia virus RNA helicase NPH-II (gene: I8R)
Species: Homo sapiens
Database: Enrichr library Virus-Host PPI P-HIPSTer 2020
Set type: human proteins that interact, or are predicted to interact, with a virus or viral protein
Resource: http://phipster.org/

Genes (78):
APP, ARRB2, BRCA1, BTAF1, CDK2, CHD3, CHD5, CHD6, CSNK2A1, DDX1, DDX10, DDX17, DDX18, DDX20, DDX21, DDX23, DDX24, DDX25, DDX27, DDX28, DDX31, DDX39A, DDX39B, DDX3X, DDX41,
DDX42, DDX43, DDX46, DDX47, DDX49, DDX5, DDX50, DDX51, DDX52, DDX53, DDX54, DDX55, DDX56, DDX59, DDX6, DHX40, DHX58, DHX9, EIF4A1, EIF4A2, EIF4A3, EIF4G3, ELAVL1, EP400, ERCC6,
ESR1, GRB2, HDAC1, HLTF, HNRNPR, HSPA8, MAGOH, NUP214, PABPC1, PDCD4, PKM, SFN, SMARCA4, SMARCA5, SRC, STAT3, TDRD12, TDRD9, TERF1, TERF2, TTF2, VCP, YWHAB, YWHAE, YWHAG,
YWHAH, YWHAQ, YWHAZ
